Phenotype: Cerulean cataract
Species: Homo sapiens
Database: Human Phenotype Ontology gene annotations
Description: Cerulean cataracts are a kind of congenital cataract having peripheral bluish and white opacifications in concentric layers with occasional central lesions arranged radially. Although the opacities may be observed during fetal development and childhood, usually visual acuity is only mildly reduced until adulthood, when lens extraction is generally necessary.
Identifier: HP:0007976
Synonyms: Cataracts, congenital, cerulean
Parent terms: is a Punctate cataract

Genes with this phenotype in their diseases (4):
- CRYBB2 (crystallin beta B2): cataract 3 multiple types (OMIM:601547, obligate)
- MAF (MAF bZIP transcription factor): cataract 21 multiple types (OMIM:610202)
- OPA3 (outer mitochondrial membrane lipid metabolism regulator OPA3): Autosomal dominant optic atrophy and cataract (ORPHA:67036, occasional)
- RTN4IP1 (reticulon 4 interacting protein 1): optic atrophy 10 with or without ataxia, impaired intellectual development, and seizures (OMIM:616732, 1/6)
